# Defective GCLC causes Hemolytic anemia due to gamma-glutamylcysteine synthetase deficiency (HAGGSD)

Organism: Homo sapiens
Source: Harmonizome dataset Reactome Pathways
Set type: pathway
Association: protein-pathway associations from curated pathways
Measurement: association by literature curation

Genes (89):
NNMT, SULT1C4, SULT1E1, UGT2B11, AHCY, MTRR, SLC35B3, UGT2B15, UGT1A3, GSTA1, ACSM4, SULT1A1, GSTT2B, GSTO1, GGCT, GGT2P, GCLM, UGT1A9, SULT1C2, MGST3, UGT2B28, GGT1, CYP1A2, NAT2, GSTM1,
UGT1A7, GSTA5, MGST2, SLC35B2, GLYATL2, ACSM1, UGT2A1, GSTO2, HPGDS, MAT2B, GSTT2, SULT4A1, GGT7, OPLAH, MAT2A, UGP2, SLC35D1, GGT5, ACSM2B, GCLC, GGT3P, SULT1B1, GSTT1, GLYAT, ACSM5,
GSTP1, MTR, ACSM2A, TPMT, GSTM5, UGT2B7, SLC26A2, GSTM2, MGST1, GSTM4, SULT1A3, SULT2A1, UGT1A5, NAT1, COMT, UGT2B17, UGT1A6, UGT1A1, MAT1A, SULT2B1, SULT1A2, CNDP2, UGT1A4, GSTZ1, UGT2B10,
GSTM3, PAPSS1, GGT6, GSTA3, GSS, UGT1A8, UGDH, GLYATL1, BPNT1, PAPSS2, UGT2B4, GSTA2, SLC26A1, GSTA4
